Organism: Rattus norvegicus
Source: Gene Ontology annotations
Aspect: biological process
Evidence codes: IEA electronic annotation; ISO sequence orthology

Genes annotated directly (1):
- Ascl2 (achaete-scute family bHLH transcription factor 2): involved in, IEA; ISO

GO term: chorionic trophoblast cell development
The process whose specific outcome is the progression of the chorionic trophoblast over time, from its formation to the mature structure. Cell development does not include the steps involved in committing a cell to a specific fate.
Identifier: GO:0060719
Parent terms: is a cell development; part of chorionic trophoblast cell differentiation
